WP692 Sulfation Biotransformation Reaction
Homo sapiens, miEAA, miRWalk Pathways mature

microRNAs (15):
- hsa-miR-18a-3p
- hsa-miR-24-3p
- hsa-let-7b-5p
- hsa-miR-124-3p
- hsa-miR-631
- hsa-miR-744-5p
- hsa-miR-183-5p
- hsa-miR-92b-3p
- hsa-miR-18a-5p
- hsa-miR-7-5p
- hsa-miR-1-3p
- hsa-miR-335-5p
- hsa-miR-26b-5p
- hsa-miR-199a-5p
- hsa-miR-100-5p
